Gene set: bmp7
Species: Homo sapiens
Database: Harmonizome dataset GeneRIF Biological Term Annotations
Description: bone morphogenetic protein 7. The bone morphogenetic proteins (BMPs) are a family of secreted signaling molecules that can induce ectopic bone growth. Many BMPs are part of the transforming growth factor-beta (TGFB) superfamily. BMPs were originally identified by an ability of demineralized bone extract to induce endochondral osteogenesis in vivo in an extraskeletal site. Based on its expression early in embryogenesis, the BMP encoded by this gene has a proposed role in early development and possible bone inductive activity. [provided by RefSeq, Jul 2008] (NCBI Entrez Gene Database, 655)
Set type: biological term
Association: gene-biological term associations from literature-supported statements describing functions of genes
Measurement: association by literature curation

Genes (48):
SMAD4, AKT1, ITGB3, ID2, SPON1, MYC, PBOV1, MAPK8, TGFB1, BMP6, BMPR2, BMP1, BMP5, SKIL, RGMB, TP53, HGF, RAC1, VASH1, TNF, GREM1, VDR, GDF3, F3, VEGFC,
NOG, MAPK3, GJA1, MMP7, BMP4, CDH2, ACVR2A, SOST, TGFB2, BMPR1B, CCN2, PPARG, BMP7, LTA, FGF20, SMAD3, VEGFA, HOXD3, TLE4, TGFBR3, FST, BMPR1A, BMP2
